Organism: Homo sapiens
Source: ChEA3 tissue library, brain
Content: genes co-expressed with the factor in samples of this tissue

Co-expressed genes (300):
RNF152P1, STYXL2, UBA1, DPPA5P1, PRDX2P1, MRPL9P1, TAS2R38, CRMP1, BBS1, FCGR1CP, HDGFP1, ADIPOR1P1, RUSF1, PRRC2A, NLRP13, IDUA, PGAM4, NDOR1, PCED1CP, PRKCSH, SLC35E2B, MAST2, RPS5P7, PLXNB1, LLNLF-18A12.1,
PRSS38, GTPBP1, CTB-31N19.2, MAZ, KCNMB2, GAK, RP5-908D6.1, AP2M1, TMEM132A, RP11-781M16.1, RAI1, VPS28, AKT1, GNAS, PLD3, HDAC10, CALCOCO1, BAG6, MEGF8, RP11-216M21.4, ATN1, INTS1, TTYH3, POMGNT1, SCAF1,
CAPN1, CPSF1, AGRN, ARFGAP1, WDR6, MED6P1, SREBF2, MAN1B1, NLGN2, EI24P4, PKN1, RP11-96L14.8, PACS2, LLGL1, IGLON5, RP11-149F8.4, OR5BS1, IFNA17, BSG, BCRP1, RP5-1028K7.3, TSSK5P, GOLGA2P3Y, CELSR3, TESK1,
VAT1, ZC3H7B, APC2, U2AF2, ACADVL, ACTL10, GNG8, LDB1, FADS2, FBRS, IRF2BP1, CLIP2, CPA2, GLTPP1, STRN4, TIMP2, CKB, ARHGAP33, CIC, ADAM15, MGRN1, NRBP2, CHERP, PLXNB2, MAGED4B,
PPP6R1, GNB1, MAGED4, SELENON, RUSC1, GPSM1, B4GALNT4, MLF2, YWHAQ, TNPO2, SPEG, CAMSAP3, IFT140, SHC2, RP11-356K22.1, H1-0, ZMIZ2, AP2A1, EVI5L, GDI1, CCAR2, TMEM259, PRRC2B, CRAT, DMPK,
EEF1G, FXYD6, NUMA1, TRIM28, PHLDB1, PHF1, UBC, RGL2, GTF2IP4, EVC2, ANAPC2, SGSM2, ADAMTS10, PPIB, MYO9B, GPC1, PLPPR2, PPAN-P2RY11, CYTH2, SEPTIN3, FKBP8, TAOK2, CHPF, DDR1, ZSCAN18,
RP4-669L17.8, PTOV1, AP000925.2, NEURL4, RAVER1, LGALS3BP, REEP2, XAB2, ZNF865, EIF4G2, FLOT1, ZSWIM8, RP11-1060J15.5, CCDC78, NUCB1, AARS1, CADM4, RUFY4, CACNG7, TUBB2A, PSAP, RTL6, AGPAT1, SDC3, KCNK9,
ACAP3, PYY, USP5, USP19, RP3-382I10.3, ARHGDIA, GRINA, OR8S1, ZNF358, NYAP1, PITPNM1, SF3A2, PLXNA1, DCHS1, NOS2P1, GRIK5, SEC24C, FABP5P4, CTC-451A6.5, CELF3, DGCR2, LASP1, CD81, MTSS2, MAGED1,
GANAB, PRR12, ADGRB2, SYMPK, TMEM94, ATP6AP1, NCKAP5L, LENG8, GPS1, LAPTM4A, PGA5, ADGRL1, GNAI2, SCARF2, VEGFB, EFEMP2, TFE3, DTX1, GGT7, ISY1-RAB43, DBNDD1, OBSL1, ABCD1, CNTFR, PACS1,
PEA15, NISCH, SAMD14, PNPLA6, PLCG1, ARF5, CPNE1, PCDHGC3, POLR2A, RUSC2, MTCL2, SNRNP70, USP11, SLC25A29, PTPRS, NDST1, NFE2L1, DPYSL3, EIF3C, LRRC4B, CLPTM1, GSK3A, DTX3, RAB11B, EFNA2,
JUP, PDZD4, MAPT, ITGA7, PDGFB, MAP1S, SLC9A3, USF2, LAMA5, RAB5C, TMEM63B, BTBD2, ANKRD52, PI4KAP2, CTIF, OR51N1P, SBF1, SNN, KDM3B, EML3, USP20, CPSF7, RNF167, TSC2, LMTK3,
HIP1R, TRO, RAC3, FURIN, SLC44A2, CPT1C, ERI3, PTPA, PIK3R2, FSCN1, RAB1B, OGFR, LAMB2, AGAP3, PICK1, APLP1, MAPK15, TRAF7, TMEM240, GRK2, EXOC7, ADAR, TLCD3B, DLG5, DUSP8

Transcription factor: ZNF513 (zinc finger protein 513)
